# Pou3f3 (POU domain, class 3, transcription factor 3)

Organism: Mus musculus
Source: DoRothEA, low-confidence levels D and E
Confidence scale: A (highest, curated) to E (lowest, predicted from motifs or co-expression)

Confidence E, positive mode of regulation (610):
Sry, Or10g9b, Nutm2, Ndrg4, Gpd2, Sytl2, Senp6, Zfat, Cpe, Lipi, Trim17, Ina, Lpar1, Fam3b, Htr2c, Ube2s, Cdh12, Mmd2, Myh1, Prr32, Kif5c, Plac9, Or5d35, Aimp1, Cfap91,
Mt3, Or2ak4, Nxf2, Chmp7, Cd53, Arhgap36, Tceal5, Mpped1, Supt20, Gsta3, Dpt, Rftn2, Col8a1, Or52a5, Calb2, Siae, Prdx5, Pmaip1, Dicer1, Tmem151b, Ranbp9, G6pc3, Gabra1, Hus1, Fsbp,
Sst, Tagln3, Gad2, Camkv, Rbpj, Kcnc1, Cpne6, Yme1l1, Fgfr2, Tspan13, Slc1a2, Pak5, Hs3st4, Rexo1, Or2l5, Celf4, Syt16, Elf2, Sowaha, Or2h1b, Trim40, Lmo3, Colq, Add3, Plp1,
Cntnap4, Slc20a2, Tcp11x2, Lpl, Rundc3a, Pcdha11, Abi1, Rims1, Xbp1, Ptprz1, Gnrh1, Fryl, Zfp488, Gabrg1, Fcrl1, St8sia3, Pcdh10, Rsrc2, Nemp2, Gdap1l1, Upk1b, Slitrk2, Myoz2, 1700013H16Rik, Csn1s1,
Lhfpl4, Tmem179, Faim2, Stmn2, C5ar2, Pcp4, Nadk, Col17a1, Adamts19, Ttbk1, Pacsin1, Tsga10, Cndp1, Map1b, Zmat2, Gng3, Atp5mc3, Hcn1, Or4c3, Camk2b, Gpr37, Adamts13, H2bc14, Vps13a, Bicd1,
Cwf19l2, Bend6, Tas2r131, 3425401B19Rik, Or5w19, Gabrb2, Nt5c3, Arpp21, Amer3, Pom121l2, Cpne4, Zic4, Plekhg2, Atxn7, Igsf11, Grwd1, Cplx2, Larp4, Or5w14, Rtn1, Syt4, Herpud1, Kansl1, Emx2, Ncan,
Ddx6, Copb1, Pou2f1, Lingo2, Or2ak6, Mta2, Septin3, Stx7, Morn3, Gap43, Map3k14, Or5w13, Elf3, Arhgap32, Slxl1, Or2ak5, Snap91, Fam110a, Arln, Stxbp5l, Rims2, Dbf4, Scaf4, Bspry, Evi2b,
Ndufa9, Prdm10, Ppfia1, Ptprn2, Ly6h, Urgcp, Npat, Slc46a3, Thpo, Maob, Cntn1, Abcb5, Tchh, Pcm1, Hrh3, Cend1, Cacng3, Sh3yl1, Tceal3, Pxn, Tnrc6b, Gtf2h4, Cdk5r2, Id2, Or2h1,
Sall1, Slc6a17, Gfod1, Pum3, Phf20l1, Grin1, Sox6, Or2h2b, Adtrp, Hectd1, Scgb1a1, Ccdc80, Tubb2b, Gpm6b, Otogl, Magi1, Tmem130, Hnf1b, Or5d47, Or5d18, Gabra3, Mat2b, Or10g9, Sncb, Kcnip4,
Scrt1, Ralyl, Zcchc18, Slc12a5, Tnr, Epb41l4a, Ldhc, Camk2a, Clasp1, Defb41, Unc13a, Cdh2, Ldlrad3, Cldn14, Ogdhl, Pbx3, Hbs1l, Ubap1l, Uqcc1, Tmem132a, Prpf3, Svip, Sly, Rph3a, Ano3,
Mid1ip1, Gpcpd1, Eml5, Hepacam, Tfrc, Pde4d, Cntn4, Zfp532, Usp34, Mog, Or5w15, Map3k2, Dennd1a, Cdx2, Exoc4, Kcnj9, D630023F18Rik, Capza2, Wif1, Glod4, Opa3, Gc, Or2h2c, Saa4, Rtkn2,
Tnfsf18, Runx1, Prr36, Tut7, Scg5, Pparg, Dqx1, Npy, Lrp4, Zic1, Ralgapb, 1700040F15Rik, Or5w20, Krt28, Kcnab2, Piwil4, Zfp354c, Fblim1, Etl4, Lrfn5, Tmem151a, Dmd, Cacng8, Cplane1, Large1,
Shisa7, Pou6f1, Cblif, Tmem220, Hpca, Nlrp4f, Sez6, Erich3, Evi2, Mthfd2l, Ist1, Ints6, Cecr2, Gria2, Plxnb1, Atp1a3, Ptpn4, Dock8, Prex2, Atp2b2, Prrc2a, Rnasel, Scn2a, Tipin, Ptprn,
Adgb, Dzip3, Ppp2r2c, Zranb1, Pcdhga3, Dnah3, Gtf2a1l, Gabra4, Or5w17, Slc40a1, Frrs1l, Sult4a1, AI593442, Fmn2, Tcf4, Tmprss2, Zdhhc22, Adh6b, Scg3, Tac1, Nsun7, Taok1, Gpm6a, Gabrg2, Syne1,
Pdzrn4, Dpysl5, Tbc1d5, Arhgef25, Grin2b, Paxbp1, Glra2, Map2k5, Tmem59l, Cbln2, Mrpl30, Poc1b, Csf3, Bank1, Slc25a27, Fibin, Ctss, Pin4, Eef1a2, Tceal6, Akap9, Dach2, Fgl1, Slc22a6, Nefl,
3830403N18Rik, Caln1, Dthd1, Or5w16, Pex1, Sdk1, Rchy1, Spats2l, Lhx6, Arhgap11a, Siah3, Xlr, Or2ak7, Niban1, Ice2, Jmjd1c, Dzank1, Tafa2, Tti2, Wdr27, Lipg, Piezo2, Btbd8, Bex2, Pcdh8,
Lix1, Phyhipl, Ubr2, Atf7ip, Pak3, Ikzf2, Ank1, Galnt1, Gabra5, Dpysl2, Ndst2, Anks1b, BC035947, Cacng7, Kif5a, Rars1, Dscam, Dse, Ranbp3l, Rfxap, Fezf2, Cysltr1, Il16, Abi3bp, Phc2,
Opalin, Rbfox1, Nlrp4e, Ryr2, Pmp2, Slc24a5, Zcchc12, Tubb4a, Prkcg, Mobp, Tmem74, Bloc1s5, Kif1a, Polr1b, Ca1, Kcnq2, Tenm4, Krtap29-1, Syt5, Cfap58, Zmpste24, Xcr1, Fut9, Plppr5, Slx,
Egflam, Nlrp4a, Sez6l, Myh7, St7, Myh13, Fstl5, Shb, Irx1, Efcab6, Bcan, Gtpbp10, Ermn, Rbp1, Ppp1r1b, Cntn2, Hs6st3, Scaper, Scg2, Srebf2, Endou, Synpr, Grin3a, Kcnip1, Col25a1,
Tnfaip8, Bex1, Megf10, Mtss1, Babam2, Zfp78, H2bc3, Fgr, Nfia, Galnt4, Diras2, Cdh8, Astn1, Fam184a, Slitrk1, Stmn4, Gfap, Nlrp4c, Grip1, Ctnnd2, Trmt112, Shoc1, Galnt13, Zfp428, Ctnna2,
Hoxa10, Topors, Kash5, Kcnn3, Cnrip1, Ndst4, Or10g7, Pkd1l2, Slc7a14, Ms4a3, H3c11, Vstm2b, Cilk1, Fap, Tgfbrap1, Sucnr1, Uba6, Ogdh, Clrn3, Pirt, Dock9, Zng1, Pclo, Ttyh1, Sox5,
Aplp1, Rbm22, Edem2, Blnk, Mag, Rab27a, Vstm2a, Caskin1, Cryzl1, Adcy2, Ptprh, Acvr1c, Ccdc182, Nrsn1, Ppm1e, Spock3, Itsn1, Mybpc1, Kifap3, Adgrl3, Lhx2, Dst, Banf1, Ing1, Elavl4,
Pdyn, Fbxl16, Clasp2, Elavl3, Ebag9, Axdnd1, Epb41l3, Chd8, Sec63, Dctn1, Ipcef1, Celf3, 4930590J08Rik, Olig1, Or5w12, Vps35, Myzap, Ldb1, Marchf1, Actl6b, Sec22c, Nxf7, Ccdc185, Pdgfra, H2ac20,
Olfm3, Slc39a13, Spink2, Iho1, Wdr17, Jph3, Aptx, Pcdha2, Pgrmc2, Klhl2, Pde2a, Hpcal4, Rhag, Pla2g4a, Lhfpl1, Plcl2, Fabp7, Mmp2, Or52a5b, Slc24a2, Unc5d, Clec4f, Atp2b3, Ppp4r3b, Brinp1,
Mid1, Cdh10, Nlgn3, Atp6v1g3, Ttc3, B3glct, Syt1, Nlrp4b, Snap25, Sycp3
